cervical squamous cell carcinoma
Mus musculus, Alliance of Genome Resources disease annotations

A cervix carcinoma that has material basis in squamous cells of the cervix.

Identifier: DOID:3744
Synonyms: squamous cell carcinoma of cervix; squamous cell carcinoma of the cervix uteri
Parent terms: is a squamous cell carcinoma; is a cervix carcinoma
Evidence codes: IEA electronic annotation

Associated genes (22):
- Tnfrsf4 (tumor necrosis factor receptor superfamily, member 4): marker via orthology, IEA based on TNFRSF4 (Hsa)
- Mir31 (microRNA 31): marker via orthology, IEA based on MIR31 (Hsa)
- Cd82 (CD82 antigen): marker via orthology, IEA based on CD82 (Hsa)
- Ccl22 (C-C motif chemokine ligand 22): marker via orthology, IEA based on CCL22 (Hsa)
- Trp53 (transformation related protein 53): marker via orthology, IEA based on TP53 (Hsa)
- Fosl1 (fos-like antigen 1): marker via orthology, IEA based on FOSL1 (Hsa)
- Tmbim6 (transmembrane BAX inhibitor motif containing 6): marker via orthology, IEA based on TMBIM6 (Hsa)
- Brip1 (BRCA1 interacting protein C-terminal helicase 1): marker via orthology, IEA based on BRIP1 (Hsa)
- Fos (Fos proto-oncogene, AP-1 transcription factor subunit): marker via orthology, IEA based on FOS (Hsa)
- Adar (adenosine deaminase, RNA-specific): marker via orthology, IEA based on ADAR (Hsa)
- Tymp (thymidine phosphorylase): marker via orthology, IEA based on TYMP (Hsa)
- Birc2 (baculoviral IAP repeat-containing 2): marker via orthology, IEA based on BIRC2 (Hsa)
- Csf1r (colony stimulating factor 1 receptor): marker via orthology, IEA based on CSF1R (Hsa)
- Fgfr3 (fibroblast growth factor receptor 3): implicated via orthology, IEA based on FGFR3 (Hsa)
- Foxp3 (forkhead box P3): marker via orthology, IEA based on FOXP3 (Hsa)
- Pdpn (podoplanin): marker via orthology, IEA based on PDPN (Hsa)
- Bax (BCL2-associated X protein): marker via orthology, IEA based on BAX (Hsa)
- Tnfsf4 (tumor necrosis factor (ligand) superfamily, member 4): marker via orthology, IEA based on TNFSF4 (Hsa)
- Smad3 (SMAD family member 3): marker via orthology, IEA based on SMAD3 (Hsa)
- Fgf7 (fibroblast growth factor 7): marker via orthology, IEA based on FGF7 (Hsa)
- Ccr4 (C-C motif chemokine receptor 4): marker via orthology, IEA based on CCR4 (Hsa)
- Timp2 (tissue inhibitor of metalloproteinase 2): marker via orthology, IEA based on TIMP2 (Hsa)
